rRNA acetylation involved in maturation of SSU-rRNA
Candida albicans SC5314, Gene Ontology annotations

Any rRNA acetylation that is involved in maturation of SSU-rRNA.

Identifier: GO:1904812
Synonyms: rRNA acetylation involved in SSU-rRNA maturation
Parent terms: is a rRNA acetylation; part of maturation of SSU-rRNA
Aspect: biological process
Evidence codes: IBA biological aspect of ancestor; IEA electronic annotation

Genes annotated directly (1):
- CAALFM_CR04240CA (ribosome biosynthesis protein): acts upstream of or within, IEA | involved in, IBA
